allergic cutaneous vasculitis
Homo sapiens, Rat Genome Database disease ontology annotations

A hypersensitivity vasculitis that results in inflammation of small blood vessels, characterized clinically by palpable purpura, which is a slightly elevated purpuric rash over one or more areas of the skin.

Identifier: DOID:11450
Synonyms: allergic cutaneous angiitides; Allergic Cutaneous Angiitis; allergic cutaneous vasculitides; autoimmune hypersensitivity angiitis; Cutaneous Leukocytoclastic Angiitides; Cutaneous Leukocytoclastic Angiitis
Parent terms: is a skin disease; is a hypersensitivity vasculitis
Evidence codes: IDA direct assay

Genes annotated directly (1):
- CSF3 (colony stimulating factor 3): treatment, IDA PMID:20100783
